Relations of Homo sapiens ADAMTSL2 in MSigDB transcription factor motif sets, through Pathway Commons

ADAMTSL2 has its expression controlled by CEBPG; EBF2; JUN; MAZ; MEIS1; MTF1; MYOD1; PDX1; REPIN1; SMAD3; TCF3.